Relations of Homo sapiens CLEC4C in curated interaction databases, through Pathway Commons

CLEC4C interacts with ATP8B2 (BioGRID) [PMID 33961781]; BRF1 (BioGRID) [PMID 33961781]; CIAO1 (BioGRID) [PMID 33961781]; CLDN22 (IntAct/BioGRID) [PMID 32296183]; CLGN (BioGRID) [PMID 33961781]; FCER1G (IntAct/DIP) [PMID 17850179]; INTS4 (BioGRID) [PMID 33961781]; INTS7 (BioGRID) [PMID 33961781]; KTN1 (IntAct/BioGRID) [PMID 32296183]; MAL (IntAct/BioGRID) [PMID 32296183]; NEK2 (BioGRID) [PMID 12386167]; PCSK9 (BioGRID) [PMID 33961781]; SCNN1A (BioGRID) [PMID 33961781]; SEMA6B (BioGRID) [PMID 33961781]; SLC25A30 (BioGRID) [PMID 33961781]; SLC25A6 (BioGRID) [PMID 33961781]; SLC30A5 (BioGRID) [PMID 33961781]; TUBA1A (BioGRID) [PMID 33961781]; TUBA1B (BioGRID) [PMID 33961781]; TUBB1 (BioGRID) [PMID 33961781]; TUBB3 (BioGRID) [PMID 33961781]; TUBB8 (BioGRID) [PMID 33961781].